Organism: Mus musculus
Source: MSigDB 2026.2.Mm, Mammalian Phenotype Ontology

Members (25):
Agpat2, Agtr2, Apmap, Arhgef11, Asap1, Bscl2, Cdkn1a, Cdkn1b, Coprs, Creb3, Cspg4, Esr1, Fgl1, Gk5, Igf2bp2, Il11, Ksr1, Lep, Maf1, Ncor2, Ninj2, Pcna, Phf2, Pparg, Ptpn11

Gene set: MP_ABNORMAL_WHITE_FAT_CELL_NUMBER
anomaly in the number of fat cells with light coloration and few mitochondria
Exact source: MP:0009129
